UDP-glucose:glycoprotein glucosyltransferase activity
Candida albicans SC5314, Gene Ontology annotations

Catalysis of the addition of UDP-glucose on to asparagine-linked (N-linked) oligosaccharides of the form Man7-9GlcNAc2 on incorrectly folded glycoproteins.

Identifier: GO:0003980
Synonyms: UGGT activity
Parent terms: is a UDP-glucosyltransferase activity
Aspect: molecular function
Evidence codes: IBA biological aspect of ancestor

Genes annotated directly (1):
- KRE5 (Kre5p): enables, IBA
